Organism: Bos taurus
Source: Gene Ontology annotations
Aspect: biological process
Evidence codes: IBA biological aspect of ancestor; IEA electronic annotation

Genes annotated directly (3):
- CARD9 (caspase recruitment domain family member 9): involved in, IEA
- CD19 (CD19 molecule): involved in, IEA
- NFKBIZ (NFKB inhibitor zeta): involved in, IEA

Genes annotated directly: involved in, IBA (7):
- A0A3Q1M667
- FCER1G (Fc epsilon receptor Ig)
- A0A3Q1LKV0
- G3N1H5
- G3N148
- G3MXG6
- LOC104968484 (immunoglobulin heavy variable 4-59)

Further genes annotated to more specific terms (22):
A0A3Q1LPG0, RNF8, FCGR1A, C3, C1QB, C2, C1S, MSH2, FCGR3A, FCGR2B, A0A3Q1M3L6, ZP3, C4A, CD81, BATF, TRAF3IP2, RNF168, C1QA, NBN, FCGR2A, EXOSC3, C5

GO term: immunoglobulin mediated immune response
An immune response mediated by immunoglobulins, whether cell-bound or in solution.
Identifier: GO:0016064
Synonyms: antibody-mediated immune response
Parent terms: is a B cell mediated immunity
Child terms with annotated genes: immunoglobulin production involved in immunoglobulin-mediated immune response (8); type II hypersensitivity (4); humoral immune response mediated by circulating immunoglobulin (11)
